# TELISOTUZUMAB VEDOTIN

Organism: Homo sapiens
Source: Harmonizome dataset DGIdb Drug Targets 2026
Set type: drug
Association: protein-drug associations by data aggregation and curation
Measurement: association by data aggregation

Genes (17):
- MET (MET proto-oncogene, receptor tyrosine kinase)
- EGFR (epidermal growth factor receptor)
- TUBA1C (tubulin alpha 1c)
- TUBB2B (tubulin beta 2B class IIb)
- TUBA3E (tubulin alpha 3e)
- TUBA3C (tubulin alpha 3c)
- TUBB4A (tubulin beta 4A class IVa)
- TUBA4A (tubulin alpha 4a)
- TUBB3 (tubulin beta 3 class III)
- TUBB6 (tubulin beta 6 class V)
- TUBB8 (tubulin beta 8 class VIII)
- TUBA1B (tubulin alpha 1b)
- TUBB4B (tubulin beta 4B class IVb)
- TUBA1A (tubulin alpha 1a)
- TUBB2A (tubulin beta 2A class IIa)
- TUBB1 (tubulin beta 1 class VI)
- TUBB (tubulin beta class I)

Link: https://dgidb.org/results?searchType=drug&searchTerms=TELISOTUZUMAB VEDOTIN
